# 100 min post first-cleavage Ce

Organism: Caenorhabditis elegans
Source: WormBase development annotations

The time period encompassing the 100th minute post first cleavage at 20 Centigrade with respect to Sulston's lineage tree.

Genes expressed at this stage: WBPaper00040986 (4):
- egl-27 (Egg-laying defective protein 27;GATA-type domain-containing protein)
- end-3 (GATA-type domain-containing protein)
- med-2 (GATA-type domain-containing protein)
- ref-1 (Regulator of fusion ref-1)

Identifier: WBls:0000211
Parent terms: is a occurrent; is a C. elegans life stage occurring during blastula embryo; part of blastula embryo Ce
